Organism: Xenopus tropicalis
Source: Alliance of Genome Resources disease annotations
Evidence codes: IEA electronic annotation

Associated genes (1):
- prph2l (peripherin 2 like): implicated via orthology, IEA based on Prph2 (Mmu)

Disease: partial central choroid dystrophy
Identifier: DOID:9822
Synonyms: central areolar choroidal dystrophy; central areolar choroid dystrophy; partial central choroidal dystrophy
Parent terms: is a hereditary choroidal atrophy
